Organism: Homo sapiens
Source: Harmonizome dataset DISEASES Text-mining Gene-Disease Association Evidence Scores
Set type: disease
Association: gene-disease associations from automated text-mining of biomedical literature
Measurement: association by text-mining

Genes (488):
ST8SIA2, STX2, PIGA, STX1A, G6PD, PKLR, ADAMTS13, SEC23B, CYB5A, PKM, ANK1, HBB, HBE1, HBD, HBG2, CFH, SPTB, HP, CD55, HPR, CD59, SLC4A1, CD46, CYB5R3, SCN2A,
HBA1, CFHR1, HBA2, VWF, EPB41, GPI, NT5E, PGK1, RHAG, CFHR3, TPI1, SPTA1, KLF1, FTL, FTH1, CDAN1, UROS, EPB42, A4GALT, STX1B, CYB5R4, STOM, GSS, CYB5R5, CYB5R1,
CYB5R2, THBD, HK1, TF, ITPA, GSR, DGKE, DECR1, CD47, CD79A, CFI, PFKM, RHD, F3, C5, BCL11A, USE1, CFB, TFRC, RHCE, ALB, EPO, MAN2A1, F2, CYGB,
ADA, C3, OPLAH, CFHR4, AK1, DMTN, CP, SAMHD1, HBS1L, GYPA, ANK2, ALPP, NT5C3A, GPX5, PRPS2, GPX4, ALPG, ALPL, SERPINC1, HBG1, GPX1, ADD2, PRDX2, SHB, SEC23A,
B3GALNT1, TNF, NPRL3, CD34, C5AR1, ALDOA, KRT84, GATA1, KIRREL3-AS3, GYPC, HPX, HAMP, APEH, F8, CAT, HLA-C, PRPS1, LCAT, CABIN1, CR1, UGT1A1, CXCL8, DNM2, CD58, SLC26A8,
CDIN1, F5, UGT1A6, TAF3, HFE, GOT1, CRP, RNF112, GET1, MB, KCTD6, CFHR2, SEC24B, CD4, C8B, GOT2, BLVRB, ACE, SLC26A7, AK2, B3GALT4, SAA1, FABP9, PRKAG1, ACHE,
SOD2, SLC11A2, GAPDH, CFHR5, KEL, PCMT1, ABCG8, POMC, CD48, GYPE, ABCG5, RBMS2, HMOX1, ADD3, OSGEP, BLOC1S6, FCGR3A, GGT1, SOX6, EIF3G, AHSP, ITPRID2, NDUFA5, MMACHC, CELSR3,
IL1B, FGB, ANXA5, SUMF2, PROS1, PLG, GGT2P, ABO, CEACAM8, SELP, DNAH8, IL6, DHX36, CD52, APOH, DIABLO, CLPP, VTI1B, IFNA2, TAAR8, FLRT2, EPOR, DYRK3, PIGH, SACK1H,
C2, MYB, EMC10, ANXA7, TALDO1, AQP1, KIF20B, ICMT, ADD1, MUSTN1, FGFBP1, KIF5B, ADK, FYB1, CPOX, CSF3, UGCG, SEMA7A, ALDOC, CCL2, PTGIR, MMP25, PIEZO1, MTHFR, ACKR1,
FLOT2, FBXO3, CDC27, PPBP, LSS, ITGA2B, PPP1R15B, SELE, SLC6A6, HDAC7, NMNAT3, PGP, GUSB, SIL1, RPIA, MARCHF8, B3GNT3, AADAC, OTOA, B2M, LIN37, RHBDF1, AGBL4, ROMO1, MGAM,
DPM2, IL3, COIL, SEC13, KIR2DL3, NEU2, CFP, ATR, HBZ, SLC46A1, MUC3A, HDAC9, SLC28A3, CTSC, ZC3HC1, PRKG1, PIGC, ALDOB, CD5, WIPF3, GH2, GSTA1, RHBG, SDHAF1, CATSPER2,
HJV, ZNF274, SCARB2, AK7, MGAT4C, CD19, CD40LG, MCFD2, HBQ1, PIGP, CD36, PLAT, COG8, GDF15, SLC35G5, BPGM, GGT6, PGAM2, PGBD1, CSNK2A2, UNK, ICAM1, GP9, PSMG3, GGTLC1,
VCL, MTHFD1, THBS1, EPB41L1, LCTL, GSTA3, GSTA2, GSTA4, LBR, TRIM46, JUN, CSNK2A1, GCLC, LCMT2, SCARB1, TCN2, PPP1R15A, PPP3R1, PIGM, GGT5, GGT7, NPR1, GUCY2C, SORD, IGKV1D-42,
KIF23, A1BG, SYCN, ACIN1, STRCP1, STRC, PATJ, CES2, SLC35A2, ASPN, OBSCN, DFFA, IER3, SLC4A3, LPIN2, ICAM4, B4GALT6, DNMT1, CIC, DOCK2, JAK3, LAMA5, CYP1A2, VPS13A, ETHE1,
CD37, PDE7B, C5AR2, ZC3H12D, KL, MAFF, OR3A1, TST, GBA2, RRM2B, TRPC6, CDIPT, VHL, TSPO, PSMA2, TFR2, FOXG1, BATF2, F10, ALAD, RREB1, FKBP4, QPCT, CAST, KAT6A,
SCAND1, AICDA, ECI1, LMAN1, RBM23, HEPH, MAN1B1, PMM2, ANO1, MBD1, MVK, LIF, RPN2, SRSF1, BCAM, NPHS1, TNFRSF4, C3AR1, MTHFD1L, RBMS1, PIK3C2A, PPIG, CD44, SLC5A7, APCS,
HUS1, RPS3, CYP2C19, CYS1, SIX5, P4HB, ABCB6, PGAM1, PLA2G2A, CES1, RIPK4, ACP1, GPT, NCK1, HSPA1B, CUL3, PLA2R1, LAP3, ITGA2, SH3BP5, SMPD1, PAK2, SLC25A20, G6PC1, KLRK1,
LONP1, NAT1, KIR2DL2, CASD1, KNL1, HGD, CLDN2, CD22, CD163, CUBN, CDH11, CYP2E1, RARS1, IFNGR1, RFXANK, EPGN, HMGA2, HPN, HSPB1, TMPRSS13, PLA2G1B, CADM1, UMPS, KIR3DL1, ATP6AP1,
MARS1, GAS6, COG2, GP1BA, PLAU, ITCH, CELA2A, PHF12, PPAN, IL4R, PTAFR, ICAM3, IKBKB, AADACL3, PLAGL2, ENGASE, PLD1, CTSA, NFIA, FTCD, UGT1A3, LCN2, CHRM3, NFKBIA, ESPN,
F12, POLL, NTF4, CRLF1, SRI, PMS1, ST6GALNAC1, BTC, IGHV4-39, PAX7, AURKAIP1, PAPPA2, WRAP73

Set: normocytic anemia
